Gene set: cell-cell junction maintenance
Species: Homo sapiens
Database: Harmonizome dataset GO Biological Process Annotations
Description: The maintenance of junctions between cells. (Gene Ontology, GO_0045217)
Link: http://amigo.geneontology.org/amigo/term/GO:0045217
Set type: biological process
Association: gene-biological process associations from curated gene annotations
Measurement: association by literature curation

Genes (9):
- CAMSAP3 (calmodulin regulated spectrin associated protein family member 3)
- CSF1R (colony stimulating factor 1 receptor)
- KIFC3 (kinesin family member C3)
- MPZ (myelin protein zero)
- MYADM (myeloid associated differentiation marker)
- NLGN2 (neuroligin 2)
- PARD6A (par-6 family cell polarity regulator alpha)
- PLEKHA7 (pleckstrin homology domain containing A7)
- SHROOM2 (shroom family member 2)
